# PD150463

Organism: Homo sapiens
Source: Probes & Drugs

Targets (5):
- ADRA1A (adrenoceptor alpha 1A): biochemical pActivity 7.6
- ADRA1B (adrenoceptor alpha 1B): biochemical pActivity 7.76
- ADRA1D (adrenoceptor alpha 1D): biochemical pActivity 7.76
- DRD2 (dopamine receptor D2): biochemical pActivity 7.6; cellular pActivity 7.54
- HTR1A (5-hydroxytryptamine receptor 1A): biochemical pActivity 11.0; cellular pActivity 8.84
